Organism: Homo sapiens
Source: Harmonizome dataset GO Biological Process Annotations 2023
Set type: biological process
Association: gene-biological process associations from curated gene annotations
Measurement: association by literature curation

Genes (17):
ALDH1A3 AKR1C1 SDR16C5 RDH10 RPE65 CYP27C1 DHRS4L1 AKR1C3 ABCA4 ALDH8A1 DHRS4 RDH13 DHRS4L2 RDH11 BCO2 BCO1 CYP1B1

Gene set: retinal metabolic process
The chemical reactions and pathways involving retinal, a compound that plays an important role in the visual process in most vertebrates. In the retina, retinal combines with opsins to form visual pigments. Retinal is one of the forms of vitamin A. (Gene Ontology, GO_0042574)
Link: http://amigo.geneontology.org/amigo/term/GO_0042574
